Organism: Xenopus laevis
Source: Alliance of Genome Resources disease annotations
Evidence codes: IEA electronic annotation

Associated genes (2):
- tlr2.L (toll like receptor 2 L homeolog): marker via orthology, IEA based on TLR2 (Hsa)
- tlr2.S (toll like receptor 2 S homeolog): marker via orthology, IEA based on TLR2 (Hsa)

Disease: molluscum contagiosum
A viral infectious disease that results in infection located in skin, has material basis in Molluscum contagiosum virus (Molluscipoxvirus molluscum), which is transmitted by contact with the skin, and transmitted by fomites. The infection has symptom lesions which are flesh-colored with a pit in the center.
Identifier: DOID:8867
Parent terms: is a milker's nodule; is a Viral Skin Diseases
